Organism: Canis lupus familiaris
Source: Gene Ontology annotations
Aspect: biological process
Evidence codes: IEA electronic annotation

Genes annotated directly: involved in, IEA (12):
RUVBL2, ACTR8, TFPT, YY1, ACTR5, RUVBL1, INO80B, INO80D, INO80E, NFRKB, INO80, INO80C

GO term: regulation of DNA strand elongation
Any process that modulates the rate, frequency or extent of DNA strand elongation. DNA strand elongation is the DNA metabolic process in which an existing DNA strand is extended by activities including the addition of nucleotides to the 3' end of the strand.
Identifier: GO:0060382
Parent terms: is a regulation of DNA metabolic process
Regulates: regulates DNA strand elongation
